Set: APLNR
Species: Homo sapiens
Database: Harmonizome dataset Pathway Commons Protein-Protein Interactions
Description: apelin receptor. This gene encodes a member of the G protein-coupled receptor gene family. The encoded protein is related to the angiotensin receptor, but is actually an apelin receptor that inhibits adenylate cyclase activity and plays a counter-regulatory role against the pressure action of angiotensin II by exerting hypertensive effect. It functions in the cardiovascular and central nervous systems, in glucose metabolism, in embryonic and tumor angiogenesis and as a human immunodeficiency virus (HIV-1) coreceptor. Two transcript variants resulting from alternative splicing have been identified. [provided by RefSeq, Jul 2009] (NCBI Entrez Gene Database, 187)
Link: http://www.ncbi.nlm.nih.gov/gene/187
Set type: interacting protein
Association: protein-protein associations from low-throughput or high-throughput protein-protein interaction data
Measurement: association by data aggregation

Genes (1):
APLN
